maturity-onset diabetes of the young type 3
Danio rerio, Alliance of Genome Resources disease annotations

A maturity-onset diabetes of the young that has material basis in mutation in the HNF1A gene on chromosome 12q24.31.

Identifier: DOID:0111102
Synonyms: MODY3; MODY, Type 3
Parent terms: is a maturity-onset diabetes of the young
Evidence codes: IEA electronic annotation

Associated genes (1):
- hnf1a (HNF1 homeobox a): implicated via orthology, IEA based on HNF1A (Hsa), Hnf1a (Mmu)
